Organism: Candida albicans SC5314
Source: Gene Ontology annotations
Aspect: molecular function
Evidence codes: IEA electronic annotation; ISS sequence or structural similarity

Genes annotated directly (2):
- CAG1 (guanine nucleotide-binding protein subunit alpha): enables, IEA; ISS PMID:1569935
- GPA2 (guanine nucleotide-binding protein subunit alpha): enables, IEA

Further genes annotated to more specific terms (71):
ADE12, ARF1, ARF2, ARF3, ARL1, ARL3, CAALFM_C102380CA, CAALFM_C106800WA, CAALFM_C109810WA, CAALFM_C111560CA, CAALFM_C113060CA, CAALFM_C200820WA, CAALFM_C206200CA, CAALFM_C406210CA, CAALFM_C504900CA, CAALFM_C602230WA, CAALFM_C604450WA, CAALFM_C704260WA, CAALFM_CR03180WA, CAALFM_CR03440WA, CAALFM_CR03590CA, CAALFM_CR06520CA, CDC10, CDC42, CRL1,
DNM1, DRG1, EFT2, GEM1, GSP1, GTR1, IFM1, INT1, MEF2, MGM1, MTG1, MTG2, NAG6, NOG1, NOG2, RAC1, RAS1, RAS2, RHB1, RHO1, RHO2, RHO3, RIA1, RSR1, SAR1,
SNU114, SPR28, SPR3, SRB1, SRP101, SRP54, SUP35, TEM1, TUB1, TUB2, TUB4, TUF1, VPS1, VPS21, YBN5, YPT1, YPT31, YPT52, YPT53, YPT7, YPT72

GO term: guanyl nucleotide binding
Binding to a guanyl nucleotide, consisting of guanosine esterified with (ortho)phosphate.
Identifier: GO:0019001
Parent terms: is a purine nucleotide binding
Child terms with annotated genes: guanyl ribonucleotide binding (73)
